Organism: Homo sapiens
Source: miEAA, NPInter precursor

microRNAs (5):
hsa-mir-6838, hsa-mir-107, hsa-mir-421, hsa-mir-32, hsa-mir-196a-2

microRNA set: NONHSAG047292
